Organism: Dictyostelium discoideum
Source: Gene Ontology annotations
Aspect: molecular function
Evidence codes: IBA biological aspect of ancestor; IEA electronic annotation

Genes annotated directly (1):
- ITPK1 (inositol 1,3,4-triphosphate 5/6 kinase): enables, IEA; IBA

GO term: inositol-3,4,5,6-tetrakisphosphate 1-kinase activity
Catalysis of the reaction: 1D-myo-inositol 3,4,5,6-tetrakisphosphate + ATP = 1D-myo-inositol 1,3,4,5,6-pentakisphosphate + ADP + H+.
Identifier: GO:0047325
Synonyms: inositol 3,4,5,6-tetrakisphosphate 1-kinase activity
Parent terms: is a inositol tetrakisphosphate kinase activity
